junctional sarcoplasmic reticulum membrane
Homo sapiens, Harmonizome dataset GO Cellular Component Annotations 2015

The part of the sarcoplasmic reticulum membrane that contains calcium release channels, is devoted to calcium release and is juxtaposed to transverse tubule membrane. The junctional sarcoplasmic reticulum membrane consists of the junctional region of the terminal cisterna membrane. (Gene Ontology, GO_0014701)

Link: http://amigo.geneontology.org/amigo/term/GO:0014701
Set type: cellular component

Genes (9):
- AKAP6 (A-kinase anchoring protein 6)
- CASQ2 (calsequestrin 2)
- JPH1 (junctophilin 1)
- JPH2 (junctophilin 2)
- JPH3 (junctophilin 3)
- JPH4 (junctophilin 4)
- RYR1 (ryanodine receptor 1)
- RYR2 (ryanodine receptor 2)
- TRDN (triadin)
